microRNA set: UAUACAC
Species: Homo sapiens
Database: miEAA, miRBase Seed family mature

microRNAs (1):
hsa-miR-4789-5p
